peroxisomal matrix
Candida albicans SC5314, Gene Ontology annotations

The volume contained within the membranes of a peroxisome; in many cells the matrix contains a crystalloid core largely composed of urate oxidase.

Identifier: GO:0005782
Synonyms: peroxisomal lumen
Parent terms: is a microbody lumen; part of peroxisome
Aspect: cellular component
Evidence codes: IBA biological aspect of ancestor; ISS sequence or structural similarity; TAS traceable author statement

Genes annotated directly (2):
- SSK1 (mitogen-activated protein kinase kinase kinase): located in, ISS PMID:10487927
- SRR1 (Srr1p): located in, TAS PMID:21841121

Genes annotated directly: is active in, IBA (9):
CAALFM_C205980CA, CAALFM_C205990CA, MLS1, PEX7, CAALFM_C205960CA, TES15, TES1, CAALFM_CR08670CA, ECI1
